Organism: Mus musculus
Source: Enrichr library miRTarBase 2017
Set type: experimentally supported targets of a microRNA
Resource: http://mirtarbase.mbc.nctu.edu.tw/

Genes (72):
- Actr10 (ARP10 actin-related protein 10)
- Ago1 (argonaute RISC catalytic subunit 1)
- Ankrd17 (ankyrin repeat domain 17)
- Ankrd52 (ankyrin repeat domain 52)
- Atf7 (activating transcription factor 7)
- Atp2b1 (ATPase, Ca++ transporting, plasma membrane 1)
- C1ORF74
- Ca5b (carbonic anhydrase 5B)
- Ccdc148 (coiled-coil domain containing 148)
- Chmp5 (charged multivesicular body protein 5)
- Comt (catechol-O-methyltransferase)
- Creb5 (cAMP responsive element binding protein 5)
- Cyth1 (cytohesin 1)
- Decr1 (2,4-dienoyl CoA reductase 1, mitochondrial)
- Edem3 (ER degradation enhancer, mannosidase alpha-like 3)
- Foxo1 (forkhead box O1)
- Gas2l3 (growth arrest-specific 2 like 3)
- Gata6 (GATA binding protein 6)
- Gli3 (GLI-Kruppel family member GLI3)
- Gmeb1 (glucocorticoid modulatory element binding protein 1)
- Gpkow (G patch domain and KOW motifs)
- Gprasp3 (G protein-coupled receptor associated sorting protein family member 3)
- Ildr2 (immunoglobulin-like domain containing receptor 2)
- Ing5 (inhibitor of growth family, member 5)
- Inhba (inhibin beta-A)
- Jdp2 (Jun dimerization protein 2)
- Klf8 (Kruppel-like transcription factor 8)
- Klhl24 (kelch-like 24)
- Marchf5 (membrane associated ring-CH-type finger 5)
- Mbd4 (methyl-CpG binding domain protein 4)
- Mmachc (methylmalonic aciduria cblC type, with homocystinuria)
- Ncf2 (neutrophil cytosolic factor 2)
- Ncor1 (nuclear receptor co-repressor 1)
- Nedd4l (neural precursor cell expressed, developmentally down-regulated gene 4-like)
- Nhsl1 (NHS like 1)
- Pacc1 (proton activated chloride channel 1)
- Padi2 (peptidyl arginine deiminase, type II)
- Paqr8 (progestin and adipoQ receptor family member VIII)
- Pcdhb4 (protocadherin beta 4)
- Pdxp (pyridoxal (pyridoxine, vitamin B6) phosphatase)
- Plaur (plasminogen activator, urokinase receptor)
- Plce1 (phospholipase C, epsilon 1)
- Ppip5k1 (diphosphoinositol pentakisphosphate kinase 1)
- Ppp1r1c (protein phosphatase 1, regulatory inhibitor subunit 1C)
- Ppp2r3c (protein phosphatase 2, regulatory subunit B'', gamma)
- Rad51d (RAD51 paralog D)
- Rc3h2 (ring finger and CCCH-type zinc finger domains 2)
- Rhpn2 (rhophilin, Rho GTPase binding protein 2)
- Rnf168 (ring finger protein 168)
- Sec23ip (Sec23 interacting protein)
- Slc1a7 (solute carrier family 1 (glutamate transporter), member 7)
- Slc25a5 (solute carrier family 25 (mitochondrial carrier, adenine nucleotide translocator), member 5)
- Slc35d2 (solute carrier family 35, member D2)
- Slc7a11 (solute carrier family 7 (cationic amino acid transporter, y+ system), member 11)
- Spta1 (spectrin alpha, erythrocytic 1)
- Steap3 (STEAP family member 3)
- Stk32a (serine/threonine kinase 32A)
- Tmem167 (transmembrane protein 167)
- Tox3 (TOX high mobility group box family member 3)
- Trim44 (tripartite motif-containing 44)
- Trio (triple functional domain (PTPRF interacting))
- Ube2j2 (ubiquitin-conjugating enzyme E2J 2)
- Ubl3 (ubiquitin-like 3)
- Wac (WW domain containing adaptor with coiled-coil)
- Wdr5 (WD repeat domain 5)
- Wwp1 (WW domain containing E3 ubiquitin protein ligase 1)
- Ybey (ybeY metallopeptidase)
- Zbtb44 (zinc finger and BTB domain containing 44)
- Zfhx3 (zinc finger homeobox 3)
- Zfp322a (zinc finger protein 322A)
- Zic2 (zinc finger protein of the cerebellum 2)
- ZNF3

Gene list: mmu-miR-1264-3p
